Organism: Homo sapiens
Source: Gene Ontology annotations
Aspect: molecular function
Evidence codes: EXP inferred from experiment; IDA direct assay; IEA electronic annotation; TAS traceable author statement

Genes annotated directly (11):
- FUT1: enables, TAS PMID:2118655; TAS; IEA
- FUT2: enables, TAS PMID:7876235; TAS
- FUT3: enables, IDA PMID:12668675; IDA PMID:7721776; IEA
- FUT4: enables, TAS PMID:1716630; IEA
- FUT5: enables, TAS PMID:1339443; IDA PMID:17604274; IDA PMID:7721776; IEA
- FUT6: enables, IDA PMID:17604274; TAS PMID:8175676; IEA
- FUT7: enables, IDA PMID:11404359; IDA PMID:9299472; IEA
- FUT9: enables, TAS PMID:10386598; IEA
- POFUT2 (protein O-fucosyltransferase 2): enables, IEA
- POFUT3 (protein O-fucosyltransferase 3): enables, IDA PMID:19088067; EXP PMID:39775168; IEA
- POFUT4 (protein O-fucosyltransferase 4): enables, IDA PMID:19088067; EXP PMID:39775168; IEA

Further genes annotated to more specific terms (2):
FUT8, POFUT1

GO term: fucosyltransferase activity
Catalysis of the transfer of a fucosyl group to an acceptor molecule, typically another carbohydrate or a lipid.
Identifier: GO:0008417
Parent terms: is a hexosyltransferase activity
Child terms with annotated genes: 3-galactosyl-N-acetylglucosaminide 4-alpha-L-fucosyltransferase activity (2); alpha-(1,2)-fucosyltransferase activity (2); alpha-(1->3)-fucosyltransferase activity (8); alpha-(1->6)-fucosyltransferase activity (1); peptide-O-fucosyltransferase activity (4)
